malonyl-CoA biosynthetic process
Mus musculus, Gene Ontology annotations

The chemical reactions and pathways resulting in the formation of malonyl-CoA, the S-malonyl derivative of coenzyme A.

Identifier: GO:2001295
Synonyms: malonyl-CoA anabolism; malonyl-CoA biosynthesis; malonyl-CoA formation; malonyl-CoA synthesis
Parent terms: is a acyl-CoA biosynthetic process; is a malonyl-CoA metabolic process
Aspect: biological process
Evidence codes: IDA direct assay; IEA electronic annotation; IMP mutant phenotype

Genes annotated directly (3):
- Acacb (acetyl-Coenzyme A carboxylase beta): involved in, IMP PMID:18487439; IEA
- Acaca (acetyl-Coenzyme A carboxylase alpha): involved in, IEA
- Acly (ATP citrate lyase): involved in, IDA PMID:25450640
